Gene list: positive regulation of synaptic transmission (GO:0050806)
Species: Danio rerio
Database: FishEnrichr library GO Biological Process 2018
Set type: genes annotated to a Gene Ontology biological process

Genes (38):
- adcyap1a (adenylate cyclase activating polypeptide 1a)
- adcyap1b (adenylate cyclase activating polypeptide 1b)
- cacng2a (calcium voltage-gated channel auxiliary subunit gamma 2a)
- cacng2b (calcium voltage-gated channel auxiliary subunit gamma 2b)
- cacng3a (calcium voltage-gated channel auxiliary subunit gamma 3a)
- cacng3b (calcium voltage-gated channel auxiliary subunit gamma 3b)
- cacng4a (calcium voltage-gated channel auxiliary subunit gamma 4a)
- cacng4b (calcium voltage-gated channel auxiliary subunit gamma 4b)
- cacng5a (calcium voltage-gated channel auxiliary subunit gamma 5a)
- cacng5b (calcium voltage-gated channel auxiliary subunit gamma 5b)
- cacng7a (calcium voltage-gated channel auxiliary subunit gamma 7a)
- cacng7b (calcium voltage-gated channel auxiliary subunit gamma 7b)
- cacng8a (calcium voltage-gated channel auxiliary subunit gamma 8a)
- cacng8b (calcium voltage-gated channel auxiliary subunit gamma 8b)
- clstn1 (calsyntenin 1)
- clstn2a (calsyntenin 2a)
- clstn3 (calsyntenin 3)
- ephb2a (eph receptor B2a)
- ephb2b (eph receptor B2b)
- grin2aa (glutamate ionotropic receptor NMDA type subunit 2A a)
- grin2ab (glutamate ionotropic receptor NMDA type subunit 2A b)
- grin2bb (glutamate ionotropic receptor NMDA type subunit 2B b)
- grin2cb (glutamate ionotropic receptor NMDA type subunit 2C b)
- grin2da (glutamate ionotropic receptor NMDA type subunit 2D a)
- LOC571043
- rims1b (regulating synaptic membrane exocytosis 1b)
- rims2a (regulating synaptic membrane exocytosis 2a)
- rims2b (regulating synaptic membrane exocytosis 2b)
- rims3 (regulating synaptic membrane exocytosis 3)
- rims4 (regulating synaptic membrane exocytosis 4)
- shank1 (SH3 and multiple ankyrin repeat domains 1)
- shank2b (SH3 and multiple ankyrin repeat domains 2b)
- shank3a (SH3 and multiple ankyrin repeat domains 3a)
- shank3b (SH3 and multiple ankyrin repeat domains 3b)
- si:ch1073-450f2
- si:ch211-276c2
- slc24a1 (solute carrier family 24 member 1)
- slc24a2b (solute carrier family 24 member 2b)
